PMC4894418 F5
Homo sapiens, Enrichr library PFOCR Pathways 2023

Study: PMC4894418
Set type: genes read from a pathway figure of a published paper
Resource: https://pfocr.wikipathways.org/

Genes (12):
ATF2, BDNF, CD14, DAO, DAXX, FAS, FAT2, FLNA, MAX, MPI, NLK, TRAF2
